# Arp2/3 complex-mediated actin nucleation

Organism: Homo sapiens
Source: Gene Ontology annotations
Aspect: biological process
Evidence codes: IBA biological aspect of ancestor; IDA direct assay; IEA electronic annotation; ISS sequence or structural similarity

The actin nucleation process in which actin monomers combine to form a new branch on the side of an existing actin filament; mediated by the Arp2/3 protein complex and its interaction with other proteins.

Genes annotated directly (21):
- ACTR3 (actin related protein 3): involved in, IDA PMID:11741539; IDA PMID:17220302; IDA PMID:26655834; IBA
- ARPC4 (actin related protein 2/3 complex subunit 4): involved in, IDA PMID:11741539; IDA PMID:26655834; IEA; IBA
- WIPF3 (WAS/WASL interacting protein family member 3): involved in, IEA; IBA
- TRIM27 (tripartite motif containing 27): involved in, IDA PMID:23452853
- ARPC5L (actin related protein 2/3 complex subunit 5 like): involved in, IDA PMID:26655834; IEA; IBA
- ARPC2 (actin related protein 2/3 complex subunit 2): involved in, IDA PMID:11741539; IDA PMID:26655834; IEA; IBA
- ARPC3 (actin related protein 2/3 complex subunit 3): involved in, IDA PMID:11741539; IDA PMID:26655834; IEA; IBA
- ARPC5 (actin related protein 2/3 complex subunit 5): involved in, IDA PMID:11741539; IDA PMID:26655834; IEA; IBA
- WASH6P (WASP family homolog 6, pseudogene): involved in, IEA; ISS; IBA
- ACTR2 (actin related protein 2): involved in, IDA PMID:11741539; IDA PMID:17220302; IDA PMID:26655834; IDA PMID:29925947; 1 more
- WASH3P (WASP family homolog 3, pseudogene): involved in, IDA PMID:18159949; IEA; IBA
- A0AAG2TVC3: involved in, IEA
- ARPC1B (actin related protein 2/3 complex subunit 1B): involved in, IDA PMID:11741539; IDA PMID:26655834; IEA; IBA
- MAGEL2 (MAGE family member L2): involved in, IDA PMID:23452853
- JMY (junction mediating and regulatory protein, p53 cofactor): involved in, ISS; IBA
- ARPC1A (actin related protein 2/3 complex subunit 1A): involved in, IDA PMID:26655834; IEA; IBA
- WASHC1 (WASH complex subunit 1): involved in, IDA PMID:23452853; IEA; ISS; IBA
- WASH4P (WASP family homolog 4, pseudogene): involved in, IEA; ISS; IBA
- WHAMM (WASP homolog associated with actin, golgi membranes and microtubules): involved in, IBA
- WASH2P (WASP family homolog 2, pseudogene): involved in, IEA; ISS; IBA
- IQGAP2 (IQ motif containing GTPase activating protein 2): involved in, IDA (happens during platelet activation) PMID:12515716

Complexes and other annotated entities (4):
- Actin-related protein 2/3 complex, ARPC1B-ACTR3-ARPC5L variant: involved in, IDA PMID:26655834
- Actin-related protein 2/3 complex, ARPC1B-ACTR3-ARPC5 variant: involved in, IDA PMID:26655834
- Actin-related protein 2/3 complex, ARPC1A-ACTR3-ARPC5L variant: involved in, IDA PMID:26655834
- Actin-related protein 2/3 complex, ARPC1A-ACTR3-ARPC5 variant: involved in, IDA PMID:26655834

Identifier: GO:0034314
Synonyms: actin filament branch nucleation; branched actin filament nucleation
Parent terms: is a actin nucleation
